Organism: Mus musculus (genes given as human orthologs)
Source: Harmonizome dataset MPO Gene-Phenotype Associations
Set type: phenotype
Association: gene-phenotype associations from phenotyping studies of knockout mice
Measurement: association by various assays depending on phenotype

Genes (109):
- SLC22A5 (solute carrier family 22 member 5)
- TWIST2 (twist family bHLH transcription factor 2)
- MAP2K4 (mitogen-activated protein kinase kinase 4)
- TLR4 (toll like receptor 4)
- IQGAP2 (IQ motif containing GTPase activating protein 2)
- CBS (cystathionine beta-synthase)
- BRD4 (bromodomain containing 4)
- PEX11A (peroxisomal biogenesis factor 11 alpha)
- MANBA (mannosidase beta)
- KRT8 (keratin 8)
- LRP1 (LDL receptor related protein 1)
- EGFR (epidermal growth factor receptor)
- FAS (Fas cell surface death receptor)
- TK2 (thymidine kinase 2)
- CRH (corticotropin releasing hormone)
- CDKN1B (cyclin dependent kinase inhibitor 1B)
- ENTPD5 (ectonucleoside triphosphate diphosphohydrolase 5)
- HEXB (hexosaminidase subunit beta)
- ADA (adenosine deaminase)
- CP (ceruloplasmin)
- PHIP (PHIP subunit of CUL4-Ring ligase complex)
- ERCC1 (ERCC excision repair 1, endonuclease non-catalytic subunit)
- TSC1 (TSC complex subunit 1)
- KMT2B (lysine methyltransferase 2B)
- GSTZ1 (glutathione S-transferase zeta 1)
- HEXA (hexosaminidase subunit alpha)
- LIF (LIF interleukin 6 family cytokine)
- ALMS1 (ALMS1 centrosome and basal body associated protein)
- MAN2C1 (mannosidase alpha class 2C member 1)
- HHEX (hematopoietically expressed homeobox)
- HJV (hemojuvelin BMP co-receptor)
- PKD1 (polycystin 1, transient receptor potential channel interacting)
- GSK3B (glycogen synthase kinase 3 beta)
- PPARA (peroxisome proliferator activated receptor alpha)
- ABCB4 (ATP binding cassette subfamily B member 4)
- NR1H4 (nuclear receptor subfamily 1 group H member 4)
- PEMT (phosphatidylethanolamine N-methyltransferase)
- CLCA2 (chloride channel accessory 2)
- RELA (RELA proto-oncogene, NF-kB subunit)
- NCOA6 (nuclear receptor coactivator 6)
- SLC13A5 (solute carrier family 13 member 5)
- JUN (Jun proto-oncogene, AP-1 transcription factor subunit)
- SLC27A5 (solute carrier family 27 member 5)
- GLB1 (galactosidase beta 1)
- GOLM1 (golgi membrane protein 1)
- ABL1 (ABL proto-oncogene 1, non-receptor tyrosine kinase)
- NOS3 (nitric oxide synthase 3)
- HNF1A (HNF1 homeobox A)
- IKBKB (inhibitor of nuclear factor kappa B kinase subunit beta)
- ATP7B (ATPase copper transporting beta)
- ABCB11 (ATP binding cassette subfamily B member 11)
- JARID2 (jumonji and AT-rich interaction domain containing 2)
- GRN (granulin precursor)
- PITPNA (phosphatidylinositol transfer protein alpha)
- FOXM1 (forkhead box M1)
- WASF1 (WASP family member 1)
- TTC7A (tetratricopeptide repeat domain 7A)
- RPS6 (ribosomal protein S6)
- MST1 (macrophage stimulating 1)
- ARG1 (arginase 1)
- TLR2 (toll like receptor 2)
- JAK1 (Janus kinase 1)
- FASLG (Fas ligand)
- MPV17 (mitochondrial inner membrane protein MPV17)
- HADHA (hydroxyacyl-CoA dehydrogenase trifunctional multienzyme complex subunit alpha)
- CTHRC1 (collagen triple helix repeat containing 1)
- BIRC6 (baculoviral IAP repeat containing 6)
- RB1 (RB transcriptional corepressor 1)
- CYP2E1 (cytochrome P450 family 2 subfamily E member 1)
- SKP2 (S-phase kinase associated protein 2)
- BPNT1 (3'(2'), 5'-bisphosphate nucleotidase 1)
- RB1CC1 (RB1 inducible coiled-coil 1)
- NCOR1 (nuclear receptor corepressor 1)
- MAN2B1 (mannosidase alpha class 2B member 1)
- ERCC5 (ERCC excision repair 5, endonuclease)
- ARSG (arylsulfatase G)
- HMGCL (3-hydroxy-3-methylglutaryl-CoA lyase)
- PSAP (prosaposin)
- GTF2IRD1 (GTF2I repeat domain containing 1)
- NOS1 (nitric oxide synthase 1)
- ACOX1 (acyl-CoA oxidase 1)
- SIK3 (SIK family kinase 3)
- ATF4 (activating transcription factor 4)
- RGN (regucalcin)
- THEM4 (thioesterase superfamily member 4)
- CLN3 (CLN3 lysosomal/endosomal transmembrane protein, battenin)
- CEBPA (CCAAT enhancer binding protein alpha)
- RTN4RL1 (reticulon 4 receptor like 1)
- SCP2 (sterol carrier protein 2)
- NAGLU (N-acetyl-alpha-glucosaminidase)
- VTI1B (vesicle transport through interaction with t-SNAREs 1B)
- RAF1 (Raf-1 proto-oncogene, serine/threonine kinase)
- ATG5 (autophagy related 5)
- GPAM (glycerol-3-phosphate acyltransferase, mitochondrial)
- PROS1 (protein S)
- VPS54 (VPS54 subunit of GARP complex)
- HR (HR lysine demethylase and nuclear receptor corepressor)
- TAB2 (TGF-beta activated kinase 1 (MAP3K7) binding protein 2)
- AKT1 (AKT serine/threonine kinase 1)
- SOD2 (superoxide dismutase 2)
- HGF (hepatocyte growth factor)
- AHR (aryl hydrocarbon receptor)
- MMUT (methylmalonyl-CoA mutase)
- SIRT7 (sirtuin 7)
- BIN3 (bridging integrator 3)
- FAH (fumarylacetoacetate hydrolase)
- LIPA (lipase A, lysosomal acid type)
- PPARG (peroxisome proliferator activated receptor gamma)
- MDK (midkine)

Set: abnormal hepatocyte morphology
any structural anomaly of the main structural specialized epithelial cells which normally organize into interconnected plates called lobules (Mammalian Phenotype Ontology, MP_0000607)
Link: http://www.informatics.jax.org/searches/Phat.cgi?id=MP:0000607
